# Familial Thoracic Aortic Aneurysm 6

Organism: Homo sapiens
Source: Rat Genome Database disease ontology annotations
Evidence codes: EXP inferred from experiment; IAGP association of genotype and phenotype

Genes annotated directly (5):
- ACTA2 (actin alpha 2, smooth muscle): EXP from CTD; IAGP from ClinVar; IAGP from OMIM; 15 more
- FBN1 (fibrillin 1): IAGP from ClinVar PMID:25741868
- SLC2A10 (solute carrier family 2 member 10): IAGP from ClinVar PMID:25741868
- SMAD3 (SMAD family member 3): IAGP from ClinVar PMID:25741868
- TGFBR1 (transforming growth factor beta receptor 1): IAGP from ClinVar PMID:25741868

Identifier: DOID:9001516
Synonyms: AAT6; familial thoracic aortic aneurysm with livedo reticularis and iris flocculi
Parent terms: is a thoracic aortic aneurysm; is a Livedo Reticularis
